Set: Type EC Enteroendocrine cell - Pancreas
Species: Homo sapiens
Database: Enrichr library HuBMAP ASCTplusB augmented 2022
Set type: marker genes of a cell type
Resource: https://hubmapconsortium.github.io/ccf-asct-reporter/

Genes (103):
UNC79, RUNX1T1, KCNA5, ACTL6B, PTPRN, CELF4, PCSK1, MYO3A, MAPK4, UBE2QL1, DPP6, SLC30A8, CRYBA2, HLF, PPP1R1A, NEXMIF, SNAP91, TNR, GAD2, CDH22, CELF3, GJD2, NPTX2, UCN3, SSTR2,
PAK3, ABCC8, CFC1, MAGEL2, RXRG, EDN3, GRIA4, NRXN1, RCAN2, SLC8A3, KCNK16, TPH1, KCNJ6, ST8SIA3, CPLX2, TMEM196, CHRNB2, CHGA, NEUROD1, PEG3, HEPACAM2, SYT4, RAI2, RIMBP2, RAB3C,
SIM1, ACACB, SHISA6, KCNH6, GC, SST, G6PC2, PCSK2, BEND5, INS, PTPRT, TTR, PHYHIPL, NKX2-2, CACNA1B, SEZ6L, MYT1L, CASR, PDZRN3, SSTR3, MMRN1, SCGN, SYP, MAGI2, LHFPL4,
KCNMB2, SLC2A2, DUSP26, ENPP2, SERTAD4BP, SCG3, SGSM1, NOL4, ST18, INSM1, ELAVL4, DLK1, RFX6, GRIA2, PCDH17, KCNB2, CADPS, SHISAL2B, GDAP1L1, A1CF, TMEM132D, STMN2, ELAPOR1, HMGCLL1, CTNND2,
PGR, GCG, NPAS3
